# CAPAN-1

Organism: Homo sapiens
Source: Harmonizome dataset Klijn et al., Nat. Biotechnol., 2015 Cell Line Gene Expression Profiles
Set type: cell line
Association: gene-cell line associations by differential expression of gene across cell lines
Measurement: gene expression by RNA-seq

High expression (698):
SAV1, TNK2, RNPEPL1, TK2, VILL, RBM15B, MUC4, FLNB, TMEM42, SLMAP, SPIRE2, ADAM10, FLNB-AS1, SGPP2, MLYCD, AGFG2, PLAAT3, PTPN23, QRICH1, MIR564, BAP1, MYO1E, PLAT, ZDHHC7, DCAF1,
CYSTM1, TFG, BECN1, CD2AP, LRIG1, CYBA, CDC42EP2, MRPL10, SACK1E, TNRC18, ARHGAP27, TRAK1, ZNF592, KIF13B, ERN2, OXSR1, NBR1, ACTR8, FBXO34, ALAS1, MINDY2, PCDH1, LIPH, IRAK2, DENND6A,
TMBIM1, LMTK2, ALDH1A3, SLC16A5, WIPF2, TNFRSF21, USP4, SHISA5, NKIRAS2, ARF4, JPH3, ZSWIM9, TNNC1, ZBTB11-AS1, ZCCHC14, ARPIN, ZDHHC3, RNF39, GJD3, MKRN2OS, ABHD17C, VPS9D1, CHMP1A, GNE, FYCO1,
DAP, TOGARAM1, COASY, SETD2, ACAA1, KLHL36, DHX8, GPRC5B, SLC67A2, IRS1, RFT1, MAGI1, DNAH12, LRRFIP1, TMEM51-AS1, ZNF865, TMC5, SLCO3A1, SACK1H, TNFAIP2, CRISPLD2, RIOK3, ARPIN-AP3S2, PDHB, STEAP2,
PPP1R36, INF2, TMEM51, CDCP1, PLEKHM1, SRD5A1, ANXA11, MTLN, PLCD3, ZMIZ2, HEXIM2, POMGNT2, CAPN5, JUP, DNAJC7, GCOM1, FUT8-AS1, CNTD1, CFB, INSIG2, PSME3, CDC42BPA, PSCA, SFMBT1, KCNMB4,
ACER2, MUC6, NR2F6, USP40, PCTP, P4HTM, ASB7, PTPRH, TUSC2, TNKS2, ZFPM1, CDC42EP4, LPCAT4, TSC22D4, IP6K1, BMP4, VIPR1, ANKRD11, NT5DC2, SLC2A6, CGN, MUC1, POC1A, LRP5, FA2H,
SPNS2, OSBPL7, ACSF2, AKAP13, IQCE, DAPK1, NFE2L1, RAP2B, BAIAP2L1, SP2, LRP10, MANF, CYP51A1-AS1, PSKH1, IQCK, GHDC, MYOM1, ZBTB7A, CTSH, SGPL1, LINC03040, SMURF1, MON1B, EHHADH, NMT1,
SLC44A4, TRIM4, ZNF778, NFE2L3, PMEPA1, IL15RA, MUC20, KLF3-AS1, YIPF3, TRIM25, ABHD2, NR1D1, PLEC, SRI, H2BC5, CLIP2, RAB11FIP1, CCDC12, EXOSC7, STK16, BIRC3, STK38, RHBDL2, TMEM101, STEAP1,
CCDC71, SLC35E1, SPAG16, FUT2, RAB43, TOB1, PNKD, CTDSPL, ADCY5, FAM120AOS, ZC3H18, CEBPD, ATXN7L3, SLC45A4, HSD17B1, MACF1, PDE4C, EPHB4, LOC100129550, MYD88, FOS, MGAT4B, THEM6, ANO1, FUT8,
S100A4, EMC8, ATG13, DGCR2, GALNT12, NUBPL, HMGN2P46, SLC35C1, GORASP1, RNF111, RSPH1, DHRS4-AS1, RALBP1, ABCC3, NEK4, LOC401068, KANSL1, VPS9D1-AS1, SEPTIN2, AP3S2, PGCKA1, CHMP2B, CACNB1, PLIN4, USP19,
TBL1XR1, RUNDC1, ELF3, RPL22L1, SAMD12, SLC27A1, ITGAV, BCL2L15, DENND2D, SPATA2L, H2BC21, FLJ23867, VSIR, NMB, ADIRF, HDLBP, MYH14, PPP1R26, SLC60A1, CCDC51, MECOM, LRRC1, FAM120A, GOLGA4, NDUFAF3,
OSBPL2, MAP3K13, LOC728975, THRA, WDR48, MPL, ADIRF-AS1, GRIN2D, RPL13, PLAC8, DHRS3, SCAP, GMPPB, WDR82, DAG1, RETREG3, PRAG1, RHOA, PIEZO1, SELENOS, MYL12A, SLCO4A1, PDAP1, TSPAN3, MAGEF1,
RARRES1, RETSAT, COX19, KLF4, TOM1L1, ARIH2, B4GALT7, RAB5C, CYP51A1, PTK6, PLLP, PSMG3-AS1, BCR, ANXA2, CREB3, LZTFL1, ALPK3, ADAP1, BCL3, LITATS1, ITGA2, SKAP2, SCFD1, ANXA4, CMTM6,
ETV6, SPMIP4, COTL1, LRFN3, KLF3, IFRD2, LRRC59, SLCO4A1-AS1, APEH, HINT2, GATAD1, H3C4, USP10, RNF10, UBE2Z, H2AC6, CYP3A5, ICA1, ABHD15, SPG7, RGP1, OTUB2, JAK2, KCTD6, KRT10,
ZNF385C, APRT, BIK, SLC9A8, RNF123, AHR, CMTM7, DBNDD1, CDC14B, STAT3, MMP15, NME6, CHPF, SLC45A3, NBEAL2, CIB1, IFIT2, SPINT1, KIAA1671, TOR4A, ANKRD9, H2BC18, RIOX2, OASL, DNAAF19,
NAGLU, GALNT4, OTUD1, TMUB2, RNF168, TAF6, GMPPA, GNB2, DNAH2, PARD3B, AHCYL2, HSF1, ERBB2, TBC1D22B, MMRN2, RHBDF2, PDE8A, MFSD6, CYP3A7, SLC25A39, CMTM8, MYRF, ARF6, EFCAB14, HYAL2,
CCDC6, LSMEM2, ACSF3, MED24, CEP170B, MVD, MYO1D, DTX4, CD47, DEPP1, NCK1, TJP3, MIR4728, TWF2, GRB7, SHROOM3, RIPOR3, POC1B-GALNT4, PSD4, PPM1N, CTDSP2, MTUS1, CDC42EP1, GSTM4, NYNRIN,
SLC12A7, ARHGAP23, SH2D3A, STAB1, MLEC, REEP6, DMKN, STK39, SENP2, TECPR1, KLHL3, GOSR1, ADAM8, ARPC1B, PEX13, DPYSL2, CARD6, CTDSP1, AMBRA1, CCDC43, ATP9B, DMTN, GATA3, PRRG2, CLDN1,
H2AC7, MSL3B, FUT1, IFNGR2, TMEM238, EFNB2, MISP, LMTK1, KITLG, TNIK, MCCC1, GALK2, IER5L, HOXB7, TSPAN1, HIGD1A, HES1, LSR, PNMA2, IDH1, POLB, FOXK1, MYEOV, C6orf132, MAL2,
ARHGEF37, MMD, MLLT6, MGAT3, EPS8L1, CLDN4, NHSL3, TEX264, ABCA12, MAML2, SLC39A11, HAP1, ANKIB1, DRC4, DEDD2, MBOAT1, ANKS6, PTPRJ, FGD6, MSMP, RASSF3, KLF2, FZD5, MUC3B, ANKRD40,
PCSK7, CYB561, TMEM151A, GPX2, LMLN, SIM2, PPP1R9B, VASP, KLHDC2, ST14, HYAL3, CRYBG3, PDZD8, SEC62, ORMDL3, TMED6, CBX6, HDDC3, ULBP2, EFR3A, ZFP41, PHF12, MOSPD3, IFNAR2, AGO2,
TMED9, MMUT, C1orf116, CASK, AARSD1, LCA5, GDPD3, CXCL16, TGFBR2, CHKA, RPE, TJP1, SEMA4G, MRPL46, ANKS1A, MX2, RAPGEFL1, SSR3, PRXL2B, HOMEZ, MAP1S, INO80, COX4I1, ZNF792, SEC61A1,
KDELR3, SLC39A7, CFAP263, TNIP1, STAT5A, STARD3, INPP1, B4GALNT3, LZTS3, RNF19A, SPTLC2, RNF166, GSTM3, CHURC1-FNTB, ABCC10, KPNA4, TRIM35, CCDC9, ZNF394, MYO5C, MUC3A, LGMN, FAM174B, TMEM45B, COXFA4L3,
MMEL1, CDC42BPB, TMTC2, KCNQ1, EFNA2, RNF208, TINAGL1, TCF25, LMTK3, CAPS, RAB12, HERPUD2, GNPAT, SPATS2L, LOC100287896, SLC33A1, CDH26, MAD2L1BP, ASPHD2, PLIN5, ATP1B1, CASC3, SUPT6H, LIPA, HID1,
KRT19, CYP2S1, LOC554249, MAP3K1, LRATD2, PLEKHB1, CHST6, PDCD6IP, SCRIB, NTN4, PPP1R35, UNC13A, ZBTB47, ARHGAP26, H4C8, ZNF707, ZNF688, MT-TP, ZNF579, PLCD1, DNAH5, ECT2, AAMP, DUSP5, NECTIN2,
RAC1, EXOC3, PCSK6, TOMM70, CYSRT1, NHS, ZFAND5, ARHGEF3, GOLM1, RAB15, ACSM3, PCLO, VEZT, ATG7, ACTL10, TMC4, SLC25A26, RBM48, SRD5A3, PSMD3, TRAPPC6A, LRRC37A4P, ANXA9, BNIP2, TRAF4,
CEBPB, MBIP, KCNK6, L2HGDH, BACH1, C9orf152, LDLR, PLEKHA7, GPRC5A, MAF1, PNPLA2, URAHP, PNPO, DNAAF3, ASL, S100A5, MGAT2, CABLES1, TMEM38A, IFT20, GATM, HYAL1, DIS3L2, TLCD2, POLG,
SLFN5, TEP1, KLF13, PEX11G, FICD, ATL1, SCAND2P, GOLGB1, MST1R, TRIM7, SH3BGRL2, SNX13, LFNG, LGALS4, NPEPPS, NAA30, KLHL26, MIA2, ZBTB46, SLC35B1, GET4, TSPAN15, RABAC1

Low expression (870):
DLEU2L, ZUP1, HAUS3, HEATR3, SNORA3B, NAA20, TEX22, CNEP1R1, ATG12, FUNDC2, NANP, GZF1, ZCCHC10, FTX, RIOK2, ZRANB2, NOMO1, PAXBP1-AS1, ESF1, ZNF337, NDUFAF5, C5orf24, SRFBP1, POLR3F, ECT2L,
RWDD1, CEP120, POLN, SKP1, SLC60A2, DNAH17, NAPB, ARB2A, SNORD1C, KAT14, PPIP5K2, SNORA71E, PKD2L2, PCGF3, HINT1, DDX59, RAPGEF6, ARSK, XRN2, TENT4B, TRAF3IP2-AS1, GOPC, PRRC1, SNORA67, TTC21B,
PET117, XTBD1, SLBP, ZRANB2-AS1, ZBTB49, MIR186, SNORA73A, TBC1D31, HNRNPA3, SNORD63, ZNF154, PPP2CA, SLF1, DMXL1, ZBTB24, SNORA3A, LINC00115, NUS1, PHF6, SKIC3, HSF2, UBE2B, MIR2277, AP3S1, RINT1,
LOC100289230, SNORA70, CEP57L1, FNIP1, SNORD79, SNORA10, WDR36, CDC40, ATP5ME, CAMLG, SNORD60, ANGEL2, TXNDC15, DNM1L, HSPA4, ARMC2, ZNF732, AFG1L, CRNKL1, USP45, SNRPB2, LHX4-AS1, PGGT1B, LOC100506124, SNHG3,
LNPK, ZNF18, SMAP2, TUBE1, ZC3H7A, YTHDC2, JPX, MTBP, TAS2R19, ERVK13-1, STX18, PGS1, ZNF81, NOP14, GNRHR, ABCC2, SEC24B-AS1, LINC01089, SNORD45A, ASF1A, CHD1, SCOC-AS1, GEN1, LOC100506276, MTCP1,
RBBP9, STAG3L2, TIMM8A, PDE6G, PGBD1, CSNK1G3, ZBED11, SNORD29, RPL10, EXOSC9, APC, INTS7, SRP19, VBP1, GINS1, MPHOSPH9, SMG8, KIF3A, CENPC, TUT4, SNORD38A, UNK, CUL4B, EFCAB10, KIZ,
SMIM26, WEE1, TAS2R20, SHLD1, SRPK3, SNORA55, ALG13, LDB1, VAMP1, RSPH4A, DCAF16, ZNF721, ZNF174, S100PBP, AMD1, ZNF449, WBP11P1, CKMT2, SNORA1, TBC1D7, OCLM, SNX2, RNPC3, PUS7L, RBMX,
MAP2K4, MCM9, MATR3, LYRM7, SNX3, MACIR, SESN1, LRWD1, NXT1, PHAX, LOC100653247, AHI1, ZBTB26, CCDC7, CUTC, PAPPA, SNX5, BRD7, EIF2B1, LOC645513, SNORD14D, LINC00630, GNRH2, NME4, QRSL1,
SNORD73A, EDRF1, SNORA61, C2orf92, SNORD30, TAS2R14, ARL5A, RAD54L, SCARNA15, RIN3, ZNF674, HDAC2, SLC25A14, LOC729603, BTBD6, TPMT, SMIM11, FANCB, CKMT2-AS1, GNB3, RFXAP, MIR3661, ALG10, NOP14-AS1, SNORA8,
SLC25A53, SNORD14E, DDX46, MARCHF7, EP400P1, NDRG3, PIGG, TMEM161B, SPC24, GIN1, MACROH2A1, NDUFAF7, MGME1, OSTM1, LETM1, MIR637, ZNF213-AS1, TMEM183BP, ZSCAN26, NLRC3, C8orf44, NRIP2, FAM13B, SLX4IP, SNHG19,
CMC4, APOO, EIF2D, TMEM38B, CPSF6, ZNF200, FER, SMC6, KLHL9, TEN1, ZNF674-AS1, LOC100335030, RPS3A, RPF2, DUSP22, DTNB, LMBR1L, SYNC, VCF2, SNORD83B, SNORD101, RAP2C, CC2D2B, C8G, FEM1C,
ZNF280C, BCLAF1, SLC25A46, SNORA53, COMMD10, TMEM175, SNORA71B, ABCA11P, LOC90834, PGK1, MIR1279, C5orf15, RAD50, SRP54-AS1, PAXBP1, MIR630, INTS12, RNF4, YWHAQ, CENPI, DZANK1, AFG2A, SNORA56, C10orf88, UVSSA,
LOC100507557, FABP3, TSTD3P, FAM76A, SCARNA12, RPS28, CCDC162P, CD81, ANAPC15, LRRC17, DYNLT2, INTS13, PDCL, LIPT1, DYNC2LI1, TUBA1B, RAD51C, ZCCHC8, LRRC27, MT-TM, UCK1, BRICD5, FAM193A, INIP, TACC3,
SNORA52, ZNF84, DTWD2, SMAD5, SNORA32, SNORA16A, TAF9B, SNORA64, LOC100129917, PSTK, RIOK1, PCBD2, NSD2, HPF1, RBM12, FBXO5, ADD1, ESPL1, TEN1-CDK3, SNORA18, SNORD28, PHB2, GPM6B, SUMO2, PABIR2,
ANAPC5, CYLD, VARS2, SEC63, ZNF782, LOC644656, TROAP, ASPM, DLEU2, WDSUB1, SPATA9, ZDHHC17, GABPA, SNORD65, MND1, ARL16, SEC23B, FBXO30, RPAP3, GLA, CATSPER3, GPATCH2, LHX4, CSRNP2, STARD4-AS1,
AAAS, PMF1-BGLAP, CENPH, SNORD50B, GUSBP2, NONO, LSM11, TRAPPC13, NUP85, TRIM54, LOC642846, REV3L, DDX31, GPR156, PHKA2-AS1, MED27, ZNF322, ADGRG2, SPON2, NKAP, NUF2, SKA2, CEMP1, LOC100130357, ADI1,
MKKS, RFESD, KLHL15, SNORD52, SCARNA16, LINC01431, ETFRF1, CFAP58, KRABD4, APMAP, ADGRG4, PANK4, TAF5, SEC24A, MIR4453HG, EOLA2-DT, GMNN, SNORA73B, C4orf46, LMNB1, SLC25A51, TTN, SNORA48, LOC100506354, ZSCAN9,
SNORA4, CSKMT, CENPK, DCAF17, TMEM128, LAS1L, MIR548D1, FASTKD1, WDPCP, TMEM183A, HERC2P10, MASP2, MRI1, ZNF684, TNIP2, TAF1B, RPL22, RBM26-AS1, IRAK4, LOC100506473, PAK1IP1, ING3, LOC729162, TBCK, DIPK1B,
SNORD26, ZNF333, AFF4, POLR1HASP, SNORD22, KIF14, SNORD43, THAP5, HP1BP3, NETO2, DNASE1, RBBP4, SNORD57, SLC16A4, LINC01004, PSMD14, TBCE, CCDC39, SNORD87, ATE1OSP, DTD1, CDC25C, NFYA, RABL2A, ANAPC4,
QTGAL, LINC-PINT, KIF4A, ZSCAN16-AS1, EEF1AKMT2, KPNA5, HILPDA, SLX4, VDAC1, LOC389831, MRPL13, DNAJC8, DCP2, SOS1-IT1, QRICH2, SNORD10, LOC644936, TIPRL, MAD2L1, PRPF40A, PPFIA4, KIF11, CROCCP2, BFAR, CHRNB2,
ACSBG2, RDH5, PPIL2, ZNF638-IT1, PJA2, FBXL17, KMT2E-AS1, MIR570, PMF1, C6orf163, NCAPG, KIAA1328, NUP43, DCK, CD164, SENP1, CDCA3, MED14, PABIR3, SRSF2, SNORD49A, SNORD58C, FHIP2A, PSMA1, ERAP1,
SNORD20, DIABLO, SNORD47, DTNBP1, GTF3C6, GPR162, PHOSPHO2, GUSBP15, SNHG20, ZGRF1, MRS2, TTLL3, SNORD139, TMEM161B-DT, FERRY3, SCRN3, SRSF1, TZMP1, GAL3ST3, ITGAE, NPRL3, ISOC1, NEB, LOC81691, VMA21,
OLA1, TMEM80, NIPSNAP3A, KLB, DDX12P, SLC24A5, FBXW8, RRM2, HMGXB4, CHAF1B, CCDC102B, CLDN20, GDF9, DIMT1, RPL23AP64, WDR27, SPC25, SNORD12C, TAF9, LYAR, FSD1L, RARS2, RTTN, AMHR2, SNORA44,
IQCC, PPP2R3B, BORCS7, CD99L2, SHPRH, CYBC1, NEK1, PHC1, ZNF286A, ZKSCAN3, MTG1, PACC1, EFHC1, ABCB7, RUMY1, ASB8, KNTC1, HAUS7, ENSA, SNORA14B, POC5, MCRIP1, CRSP8P, E2F6, SRPK2,
PDE4B, PPM1E, STX18-AS1, PEF1, PPIG, DTL, UPF3A, LOC220729, COL2A1, TRMT13, FMNL3, SNORA20, HNRNPR, FAM87B, CEP85, CERS5, SNRNP25, CSAD, SNORD83A, CENPF, ENTPD6, GMEB1, PHKA2, PDK1, RPL32P3,
LOC100270804, ATP5MC2, CDKL3, ANKRD36B, HDAC8, AGBL3, SNORA33, MOCS2, CCNA2, RAD51AP1, BNIP3, LOC100506282, MAEA, RAB28, SPON1, ZBTB37, RPL36A, ZBED5, MRPS23, HSD17B4, TNPO1, SNORD102, TRMU, HTT, POMT1,
LOC100128416, PRKRIP1, WDR47, CENPE, CTBP1, XRCC2, SLC26A5, SLX1A, MED31, ASPSCR1, NBPF11, MRPS6, ANKRD23, NOL12, C1QL1, UQCRQ, GPR75, FANCL, CEP152, MSL3, ZNF271P, GNG13, TMEM131L, SNORD58A, SLC25A17,
LRPAP1, HELQ, TICAM2, CFAP206, UQCRBP1, THAP8, PIPSL, SNORD45C, SMAD4, CNN1, PAQR3, MMS19, LOC401320, SNX16, AGK, EIF4A3, UBR3, SMC1A, TUBA1A, SNORD18A, ITGB3BP, LUC7L, SLC25A5, IPO9, NUDT6,
NPFF, MTMR7, TMED7, CEP44, ABRAXAS1, RABIF, TPGS2, LOC100630923, THOC2, DMTF1, RBM3, LOC389906, CREM, NSUN5P1, CTBP1-AS, UBE2T, CERS4, TBC1D25, PTENP1, RPS7, SNORD62B, PBX3, SNHG4, C18ORF21, SNU13,
NEIL3, MIR616, CRIPAK, SRSF11, INE1, MCMBP, EIF4E, PYGB, LOC100289561, C1orf74, NUP153, MIR7-1, KLRA1P, RACGAP1, AIFM1, RBMX2, SEMA6A, LAMP2, LNPEP, PRPSAP1, ABHD12, KDM1B, SLC35E3, ATAT1, TCEAL1,
EPB41L4A-AS1, DCTN3, BBS7, SLC71A3P, SMARCAD1, UBXN8, ZNF519, AP1S2, RAB11FIP2, CPSF3, CELF6, RLIM, ZNF177, CLHC1, KLHL20, ZNF248, HAT1, SKIDA1, CHMP6, R3HCC1L, PRH1-PRR4, SNHG16, SNORD25, PCGF6, SNORA81,
CETN3, ZNF767P, NAT9, TMEM70, SNN, ID3, TRIM23, CCDC77, AK9, EIF2B3, TBP, NT5DC1, LOC100506730, EOLA1, SAR1B, MIAT, POLR2B, FUS, RPL9, PMM1, H2AZ1, CLIP3, AMY2B, LOC100507316, TRMT2B,
LOC100130331, CTBP1-DT, RSRC2, TRAPPC2, C18orf54, ZKSCAN8, MTRFR, MIR943, MTERF3, ZFC3H1, CDK19, GEMIN8, ZNF143, TMEM167A, MBLAC2, CRYZL1, TDP2, PRP4K, MRPL39, NEK2, AKAP17A, SNHG12, SERHL2, GAK, LRP2BP,
SRRM2-AS1, LOC100506596, SNHG21, ST13, SNORD97, LOC646471, CEP78, ITGB1BP1, ZNF624, MIR3936HG, SNORD75, MTRES1, MTRF1, LSM8, PCBP1-AS1, DENR, DDX1, EID1, SHPK, DXO, LINC01023, UNKL, ACTR1A, GAPVD1, CCDC150,
TPI1, ZKSCAN4, ENTPD1-AS1, USP30, SNORD35A, ABCB9, MCTS1, GPS1, GPR155, AFMID, SSBP2, SNORD80, ZNRD2-DT, UCHL5, WDR19, SPARCL1, KATNBL1, SNORD56, STX2, SNRPGP15
